# regulation of ubiquitin-protein transferase activity (GO:0051438)

Organism: Caenorhabditis elegans
Source: WormEnrichr library GO Biological Process AutoRIF
Set type: genes linked to the term through PubMed papers that mention both

Genes (26):
mel-26, mei-1, cdt-1, cam-1, mpk-1, let-60, cwn-2, plr-1, rnf-1, lin-12, cwn-1, sem-5, lin-18, lin-45, cul-3, egl-17, mbk-2, cdt-2, sli-1, fsn-1, lig-4, ddb-1, cul-4, ark-1, rpm-1,
let-23
